# abnormal cardiac muscle contractility

Organism: Mus musculus
Source: Mouse Genome Informatics, Mammalian Phenotype annotations of single-gene genotypes

altered ability of the heart muscle to shorten or to develop increased tension, often measured by dP/dT max, fractional shortening (FS), velocity of circumferential fiber shortening (Vcfc), peak of aortic outflow velocity (PAV), and ventricular ejection fraction volume

Genes whose perturbation gives this phenotype (28):
- Atp1a2 (ATPase, Na+/K+ transporting, alpha 2 polypeptide): Atp1a2<tm3Ling>/Atp1a2<tm3Ling> PMID:14559919
- Atp5if1 (ATP synthase inhibitory factor subunit 1): Atp5if1<tm1Ksuj>/Atp5if1<tm1Ksuj> PMID:28874825
- Cacna1c (calcium channel, voltage-dependent, L type, alpha 1C subunit): Cacna1c<tm1.1Wac>/Cacna1c<tm1.1Wac> PMID:24218620
- Gja1 (gap junction protein, alpha 1): Gja1<M1Jrt>/Gja1<+> PMID:16155213; Gja1<tm5Gfi>/Gja1<tm5Gfi> PMID:21527737
- Hmox1 (heme oxygenase 1): Hmox1<tm1Ysh>/Hmox1<+> PMID:11273999
- Icam1 (intercellular adhesion molecule 1): Icam1<tm1Jcgr>/Icam1<tm1Jcgr> PMID:16934241
- Ins2 (insulin II): Ins2<Akita>/? PMID:17911348
- Jup (junction plakoglobin): Jup<tm1Ruiz>/Jup<tm1Ruiz> PMID:8858175
- Mtmr14 (myotubularin related protein 14): Mtmr14<tm1Ckq>/Mtmr14<tm1Ckq> PMID:19465920
- Mybpc3 (myosin binding protein C, cardiac): Mybpc3<tm1Lcrr>/Mybpc3<tm1Lcrr> PMID:16380103; Mybpc3<tm1Jse>/Mybpc3<tm1Jse> PMID:15059932
- Ncf1 (neutrophil cytosolic factor 1): Ncf1<tm1Shl>/Ncf1<tm1Shl> PMID:17332431
- Pdcd1 (programmed cell death 1): Pdcd1<tm1Hon>/Pdcd1<tm1Hon> PMID:11209085
- Pdlim5 (PDZ and LIM domain 5): Pdlim5<tm1.1Chen>/Pdlim5<tm1.1Chen> PMID:20538684
- Pla2g10 (phospholipase A2, group X): Pla2g10<tm1Kiku>/Pla2g10<tm1Kiku> PMID:18506007
- Pla2g5 (phospholipase A2, group V): Pla2g5<tm1.1Kiku>/Pla2g5<tm1.1Kiku> PMID:21169294
- Prkca (protein kinase C, alpha): Prkca<tm1Jmk>/Prkca<tm1Jmk> PMID:17921332
- Prkg1 (protein kinase, cGMP-dependent, type I): Prkg1<tm1Naw>/Prkg1<tm1Naw> PMID:11786513
- Rpl3l (ribosomal protein L3-like): Rpl3l<em1Kei>/Rpl3l<em1Kei> PMID:37080962
- Rrad (Ras-related associated with diabetes): Rrad<tm1Yec>/Rrad<tm1Yec> PMID:18056528
- Ryr2 (ryanodine receptor 2, cardiac): Ryr2<tm2.1Swch>/Ryr2<+> PMID:24441828
- Scn5a (sodium channel, voltage-gated, type V, alpha): Scn5a<tm1Agrc>/Scn5a<tm1Agrc> PMID:11972032
- Terc (telomerase RNA component): Terc<tm1Rdp>/Terc<tm1Rdp> PMID:12505991
- Tmod1 (tropomodulin 1): Tmod1<tm1Vmf>/Tmod1<tm1Vmf> PMID:14657235
- Tnnc1 (troponin C, cardiac/slow skeletal): Tnnc1<tm1.1Jrpi>/Tnnc1<tm1.1Jrpi> PMID:28235781
- Tnnt2 (troponin T2, cardiac): Tnnt2<tm2Mmto>/Tnnt2<tm2Mmto> PMID:17556660
- Trim54 (tripartite motif-containing 54): Trim54<tm1Eno>/Trim54<tm1Eno> PMID:17360532
- Ttn (titin): Ttn<tm2.1Mgot>/Ttn<tm2.1Mgot> PMID:19679835
- Xirp1 (xin actin-binding repeat containing 1): Xirp1<tm1Dofr>/Xirp1<tm1Dofr> PMID:19843512

Further genes annotated to more specific terms (271):
1700021F13Rik, 3425401B19Rik, 4933430I17Rik, A1cf, Aars1, Abcc9, Abcg8, Abi3bp, Abitram, Ace2, Acot12, Adam7, Adcy6, Adipoq, Adm, Adra1b, Aifm1, Akap12, Akap13, Aldh2, Alpk3, Ank2, Anpep, Anxa6, Ap4e1,
Apln, Aplnr, Arrb1, Arsb, Asb7, Asph, Asxl3, Ate1, Atp1a1, Atp2a2, Atpaf1, Avpi1, Babam1, Bag5, Baiap2l2, Bcar1, Braf, Cacna2d1, Calb1, Cap2, Casq2, Cav1, Cav3, Ccr2, Cdc26,
Cdc42, Cdk5rap1, Cert1, Chd4, Cirbil, Ckm, Cldn12, Clec9a, Clu, Cmtm3, cmy1, cmy2, Cmya5, Cnot3, Col1a1, Corin, Cox7a1, Creg1, Crem, Cryab, Csnk1g2, Csrp3, Ctnna3, Ctsl, Cyp19a1,
Ddr2, Des, Dmd, Dnm1l, Dsc2, Dsg2, Dusp14, Dusp8, Ednrb, Efna1, Eftud2, Egfr, Eif4ebp1, Emd, Ep300, Ergic2, Ergic3, Fam120b, Fbxo10, Fbxw5, Fgf2, Fhod3, Fkbp1a, Fnip1, Fxyd1,
Fzd8, Galnt1, Gas2l3, Gata5, Gipc1, Gjc1, Glrx3, Grem2, Grk2, Gt(ROSA)26Sor, Hand2, Hbegf, Hcn4, Hdnr, Hectd3, Hey2, Hilpda, Hopx, Hprt1, Hrc, Hspb8, Idua, Ier3, Igf1, Il18,
Il6, Irx4, Itgb3, Ivns1abp, Izumo2, Kansl1, Kcng2, Klf15, Klf3, Klhl29, Klk1, Kras, Lama4, Lamp2, Ldb3, Lemd2, Lep, Lepr, Leprotl1, Lims2, Lmna, Lmod2, Lmod3, Lnhrt, Lrrc10,
Lrrc25, Lztr1, Map3k1, Mapk1, Mapk14, Mapk8, Mb, Med30, Mef2c, Micu2, Mir208a, Mir22, Mlip, Mmp9, Mpp3, Mrgprd, Mrps12, Mrps34, Mtg1, Myh10, Myh6, Myl2, Mylk3, Myoz2, Myzap,
Ncam2, Ndrg4, Ndufs6, Nedd4l, Nek6, Nexn, Ngf, Nkx2-5, Nol3, Nos1, Nos1ap, Nos3, Nrg1, Nxn, Obscn, Pard3b, Pax3, Pdc, Pde1a, Pde4d, Pdlim3, Perm1, Pik3cg, Pkn1, Plat,
Platr4, Plau, Plce1, Plin5, Pln, Pnpla2, Ppargc1a, Ppp1r12b, Ppp1r13l, Ppp3r1, Prdm4, Prkag2, Ptcd1, Ptpn11, Raf1, Rangrf, Rbm20, Rbpj, Rbpms, Rreb1, Rxra, S100a1, Sectm1a, Sfrp2, Sgcd,
Sh3tc1, Shc1, Slc4a1, Slc6a4, Slc6a6, Slc8a1, Sln, Smad7, Smarcd3, Sod1, Sod2, Speg, Spp1, Srl, Srsf5, Strip2, Synm, Tbc1d25, Tbx20, Tbx3, Tecrl, Thbs4, Thra, Timp3, Tincr,
Tmem70, Tmprss2, Tnf, Tnni3k, Tns3, Tph1, Trpm2, Txnip, Ube3c, Uvrag, Vav3, Vcl, Vegfa, Vgll4, Wars1, Wsb2, Xiap, Xlch, Zfp235, Zfp280d, Zfpm2

Identifier: MP:0002972
Parent terms: is a abnormal cardiovascular system physiology; is a abnormal muscle contractility
Child terms with annotated genes: decreased cardiac muscle contractility (221); increased cardiac muscle contractility (70)
